# Stuttering

Organism: Homo sapiens
Source: Harmonizome dataset CTD Gene-Disease Associations
Set type: disease
Association: gene-disease associations by manual literature curation
Measurement: association by literature curation

An articulation disorder characterized by involuntary sound repetition and disruption or blocking of speech. (Human Disease Ontology, DOID_0060243)

Genes (33):
CNTNAP2 DRD2 KCNH2 BDNF HTR2C FOS TH PRL DRD1 CAMK2A TAC1 SLC17A7 FOSB SLC22A2 HTR2A NR3C1 NPY CDK5 EGR1 CAMK4 DRD4 SNAP25 GRIA2 CYP3A4 RELN
CYP2C19 CAT ARC PLCB1 ABCB1 GAD1 CYP2C9 BCL2

Link: http://ctdbase.org/detail.go?type=disease&acc=MESH:D013342
